Compound: dyphylline
Species: Homo sapiens
Database: DSigDB
Evidence: approved drug, PubChem bioassay activity

Targets (5):
- PDE4D (phosphodiesterase 4D)
- PDE4A (phosphodiesterase 4A)
- PDE3A (phosphodiesterase 3A)
- PDE4C (phosphodiesterase 4C)
- PDE4B (phosphodiesterase 4B)
